Organism: Macaca mulatta
Source: Gene Ontology annotations
Aspect: biological process
Evidence codes: IEA electronic annotation

Genes annotated directly (2):
- BMP4 (bone morphogenetic protein 4): involved in, IEA
- BMP2 (bone morphogenetic protein 2): involved in, IEA

Further genes annotated to more specific terms (10):
ARRB2, DKK1, DLL1, FRS2, FZD7, GSK3B, MEF2C, MYOCD, SOX6, TGFB1

GO term: regulation of cardiac muscle cell differentiation
Any process that modulates the frequency, rate or extent of cardiac muscle cell differentiation.
Identifier: GO:2000725
Synonyms: regulation of cardiomyocyte differentiation
Parent terms: is a regulation of striated muscle cell differentiation; is a regulation of cardiocyte differentiation
Regulates: regulates cardiac muscle cell differentiation
Child terms with annotated genes: regulation of cardiac muscle fiber development (1); negative regulation of cardiac muscle cell differentiation (6); positive regulation of cardiac muscle cell differentiation (6)
